Phenotype: resistance to chemicals: decreased (hydroxyurea)
Species: Nakaseomyces glabratus CBS 138
Database: Candida Genome Database phenotype annotations
Parent terms: is a resistance to chemicals: decreased

Genes whose perturbation gives this phenotype (3):
- ABF1 (DNA-binding protein ABF1): overexpression, haploid, classical genetics PMID:41106771
- VPS15 (ubiquitin-binding serine/threonine protein kinase VPS15): null, haploid, classical genetics PMID:25223215
- VPS34 (phosphatidylinositol 3-kinase VPS34): null, haploid, classical genetics PMID:25223215
